gene silencing
Homo sapiens, Harmonizome dataset GO Biological Process Annotations 2015

Any transcriptional or post-transcriptional process carried out at the cellular level that results in long-term gene inactivation. (Gene Ontology, GO_0016458)

Link: http://amigo.geneontology.org/amigo/term/GO:0016458
Set type: biological process

Genes (71):
RRP8, UBR2, CNOT8, CNOT3, SMARCA4, PIWIL4, TAF1B, DNMT3B, KMT2D, HDAC5, SIRT5, TDRKH, DNMT1, PIWIL3, TAF1D, CNOT1, CNOT6L, LIMD1, CNOT10, KCNQ1, TDRD12, HENMT1, SIRT4, PABPC1, PIWIL1,
CNOT11, KMT2B, AGO4, ASZ1, SMARCA5, SIRT1, CELF1, TAF1C, TNRC6C, AGO2, TBP, TNRC18, CNOT9, CNOT6, ERI1, CNOT7, TNP1, HAT1, SCMH1, MECP2, PIWIL2, WTIP, TDRD1, MBD3, SIRT2,
AGO1, CHMP1A, NCBP2, NCBP1, CNOT2, AJUBA, SND1, HELLS, FKBP6, BAHD1, AGO3, DNMT3A, TDRD9, TNRC6A, TNRC6B, BAZ2A, SOX6, TAF1A, SUV39H1, MAEL, DOT1L
